Set: PMC2855687__F1
Species: Homo sapiens
Database: Harmonizome dataset PFOCR Pathway Figure Associations 2023
Description: The kynurenine pathway with relevant regulatory components, summarizing gene expression and metabolite changes previously identified for schizophrenia in the frontal and anterior cingulate cortex (Pathway Figure Optical Character Recognition, )
Study: PMC2855687
Link: https://pfocr.wikipathways.org/figures/PMC2855687__F1.html
Set type: pathway

Genes (8):
- ACMSD (aminocarboxymuconate semialdehyde decarboxylase)
- HAAO (3-hydroxyanthranilate 3,4-dioxygenase)
- KMO (kynurenine 3-monooxygenase)
- KYNU (kynureninase)
- MC5R (melanocortin 5 receptor)
- MCHR1 (melanin concentrating hormone receptor 1)
- QPRT (quinolinate phosphoribosyltransferase)
- TDO2 (tryptophan 2,3-dioxygenase)
